Set: kcnq4
Species: Homo sapiens
Database: Harmonizome dataset GeneRIF Biological Term Annotations
Description: potassium channel, voltage gated KQT-like subfamily Q, member 4. The protein encoded by this gene forms a potassium channel that is thought to play a critical role in the regulation of neuronal excitability, particularly in sensory cells of the cochlea. The current generated by this channel is inhibited by M1 muscarinic acetylcholine receptors and activated by retigabine, a novel anti-convulsant drug. The encoded protein can form a homomultimeric potassium channel or possibly a heteromultimeric channel in association with the protein encoded by the KCNQ3 gene. Defects in this gene are a cause of nonsyndromic sensorineural deafness type 2 (DFNA2), an autosomal dominant form of progressive hearing loss. Two transcript variants encoding different isoforms have been found for this gene. [provided by RefSeq, Jul 2008] (NCBI Entrez Gene Database, 9132)
Set type: biological term
Association: gene-biological term associations from literature-supported statements describing functions of genes
Measurement: association by literature curation

Genes (6):
- GJB2 (gap junction protein beta 2)
- KCNE1 (potassium voltage-gated channel subfamily E regulatory subunit 1)
- KCNQ4 (potassium voltage-gated channel subfamily Q member 4)
- SGK1 (serum/glucocorticoid regulated kinase 1)
- SLC26A5 (solute carrier family 26 member 5)
- TECTA (tectorin alpha)
